Relations of Homo sapiens ACAP3 in curated interaction databases, through Pathway Commons

ACAP3 interacts with ACAP2 (BioGRID) [PMID 33961781, 35271311]; EIF6 (BioGRID/HPRD) [PMID 16169070]; FBXW11 (BioGRID) [PMID 33961781]; HIF1AN (BioGRID) [PMID 33961781]; ITGB3BP (IntAct) [PMID 16169070]; RBM25 (BioGRID) [PMID 33961781]; RIGI (BioGRID) [PMID 32513696]; SEPTIN10 (BioGRID) [PMID 33961781]; SEPTIN11 (BioGRID) [PMID 33961781]; SEPTIN2 (BioGRID) [PMID 33961781]; SEPTIN3 (BioGRID) [PMID 33961781]; SEPTIN5 (BioGRID) [PMID 33961781]; SEPTIN6 (BioGRID) [PMID 33961781]; SEPTIN7 (BioGRID) [PMID 33961781]; SEPTIN8 (BioGRID) [PMID 33961781]; SEPTIN9 (BioGRID) [PMID 33961781]; SLC35G2 (IntAct/HPRD) [PMID 16169070]; TAB1 (IntAct/BioGRID) [PMID 21900206]; TXNDC16 (BioGRID) [PMID 33961781]; XPO1 (BioGRID) [PMID 26673895]; XRCC6 (BioGRID) [PMID 30585729].